Gene set: ZNF165 human tf ARCHS4 coexpression
Species: Homo sapiens
Database: Enrichr library ARCHS4 TFs Coexp
Set type: genes whose expression correlates most with the named gene across public RNA-seq samples
Resource: http://amp.pharm.mssm.edu/archs4

Genes (299):
ABCA11P, AC016549.1, ACAA2, ADAT1, AEBP2, AF131216.1, AF186192.5, AGA, AK4, AL358113.1, ALKBH1, ALOX12P2, ANKEF1, ANKRD10, ANKRD18A, ANKRD20A5P, ANP32E, ANXA3, AP002884.2, AP1M2, ARL6, ATG13, AURKA, BAG4, BCL10,
BCLAF1, BIRC5, BLOC1S3, BMS1P12, BMS1P16, BRIX1, BTRC, C10orf95, C11orf58, C11orf71, C6orf62, CACHD1, CADPS, CAPZA1, CCNB1, CCNC, CCSAP, CDCP1, CDH18, CDK7, CDKN3, CFAP95, CH17-140K24.5, CHP1, CLOCK,
COX6C, COX7B2, CRB3, CREB3L2, CRYZ, CSNK1A1, CSNK1G1, DACH2, DCAF10, DCAF13, DCPH1, DCTN4, DCUN1D1, DEPDC1, DERL2, DEUP1, DNAJC3, DNMT3A, DPM1, DUSP10, EFCAB14, EFNA1, EGR1, EIF1AD, EIF2S3,
EIF4E, EIF4E1B, EIF4EP1, EIF6, EMC9, ENO1, ENPP2, ENTPD3, ERO1A, ESRP1, ETNK1, EXPH5, FAIM, FMR1NB, FTLP14, G3BP2, GCHFR, GOLT1A, GPCPD1, GPN1, GPR22, GRAMD4P2, GRTP1, HDAC8, HMGB1P21,
HMGB1P47, HOOK1, IAH1, ICA1, IFT25, IMPDH1P10, INS, JAKMIP3, JMJD1C, KBTBD4, KCNA5, KCTD14, KDF1, KIAA0825, KIF23, KPNA2, KPNA6, KRT8P50, KRTCAP3, LCMT1, LIN7C, LLNLR-285B5.1, LRRC1, LSM12, MAD2L1,
MAEL, MAGEA8, MAPK1IP1L, MAST4, MED31, MEIOC, MFSD11, MIDEAS, MIER1, MKI67P1, MKRN2OS, MOB1B, MRLN, MRPL27, MRPS10, MRPS18A, MT1X, MTA3, MTFMT, MTHFS, MTPAP, NAA20, NAP1L5, NEUROD1, NFE2L2,
NFU1, NMUR2, NOC3L, NOCT, NOP58, NPAT, NR5A2, NR6A1, NTAQ1, NUSAP1, NXF2, OCLN, OMA1, OTUD6A, PALS2, PARD6B, PDCD4, PDX1, PDXDC2P, PER2, PFKFB2, PIH1D2, PLAC8L1, PLEKHG6, PNPO,
POLR2H, PPM1H, PPP1CB, PPP1R15B, PRDX3, PRELID3B, PSMA3, PSMB5, PSMD11, PSMD12, PTAR1, PTEN, PTPN20, PTPN20CP, PTS, PYDC1, RAB33B, RAD51C, RAD54B, RASGRF1, RASGRF2, RBM48, REEP3, RETREG1, RGS13,
RIN2, RNASE10, RNASEH1, RNF222, RP11-163E9.2, RP11-16E23.4, RP11-244H3.4, RP11-255H23.2, RP11-386M24.4, RP11-412B14.2, RP11-428G5.7, RP11-454F8.2, RP11-462B18.3, RP11-472I20.6, RP11-73B2.6, RP11-807H22.5, RP13-401N8.3, RP13-580B18.1, RPL17P43, RRP15, RRP8, RWDD2B, S100A14, SAMD8, SAR1A,
SCG5, SDHD, SFR1, SKIL, SKP1, SLC25A46, SLC25A5, SLC35E1, SLC35F2, SLC39A11, SLC39A9, SLC41A2, SLC7A8, SLC9A9, SMAD9, SPANXD, SPCS1, SRGAP2C, SRP19, SRSF10, SRSF6, SSR1, STARD3NL, STRN3, SYNJ2BP,
TATDN1P1, TBL1XR1, TCF7L2, TENT5A, TES, THRAP3, THUMPD1, TLK1, TM2D2, TMEM132B, TMEM179B, TMEM18, TMEM209, TMX1, TOB1, TOM1L1, TOR1AIP2, TPD52, TPI1, TPI1P4, TRAV38-2DV8, TRIB1, TRIM59, TRIML1, TRIP4,
TRIQK, TSPYL1, TUFT1, TXK, UBE2C, UBE2U, UPK3A, VCX3B, VSIG10, WBP2NL, XX-CR54.1, ZBTB43, ZDHHC2, ZFP3, ZFP42, ZMYM6, ZNF257, ZNF331, ZNF676, ZNF805, ZNF835, ZNF850, ZNG1A, ZSCAN12P1
